# PD216947

Organism: Homo sapiens
Source: Probes & Drugs

Targets (10):
- HPGD (15-hydroxyprostaglandin dehydrogenase): biochemical pActivity 4.45
- KMT2A (lysine methyltransferase 2A): biochemical pActivity 5.4
- MEN1 (menin 1): biochemical pActivity 5.4
- NFKB1 (nuclear factor kappa B subunit 1): biochemical pActivity 5.57
- NFKB2 (nuclear factor kappa B subunit 2): biochemical pActivity 5.57
- NPC1 (NPC intracellular cholesterol transporter 1): biochemical pActivity 5.8
- RAB9A (RAB9A, member RAS oncogene family): biochemical pActivity 5.9
- RELA (RELA proto-oncogene, NF-kB subunit): biochemical pActivity 5.57
- RORC (RAR related orphan receptor C): biochemical pActivity 5.05
- SMN1 (survival of motor neuron 1, telomeric): biochemical pActivity 5.9
